GO term: mannosyl-oligosaccharide 1,2-alpha-mannosidase activity
Species: Homo sapiens
Database: Gene Ontology annotations
Description: Catalysis of the hydrolysis of the terminal (1->2)-linked alpha-D-mannose residues in an oligo-mannose oligosaccharide.
Identifier: GO:0004571
Parent terms: is a mannosyl-oligosaccharide mannosidase activity
Aspect: molecular function
Evidence codes: EXP inferred from experiment; IBA biological aspect of ancestor; IDA direct assay; IEA electronic annotation; IMP mutant phenotype; ISS sequence or structural similarity; TAS traceable author statement

Genes annotated directly (7):
- EDEM3 (ER degradation enhancing alpha-mannosidase like protein 3): enables, IMP (has input N(4)-{alpha-D-Man-(1->2)-alpha-D-Man-(1->3)-[alpha-D-Man-(1->2)-alpha-D-Man-(1->3)-[alpha-D-Man-(1->2)-alpha-D-Man-(1->6)]-alpha-D-Man-(1->6)]-beta-D-Man-(1->4)-beta-D-GlcNAc-(1->4)-beta-D-GlcNAc}-Asn residue) PMID:25092655; TAS; IEA; ISS; 1 more
- MAN1A2 (mannosidase alpha class 1A member 2): enables, TAS PMID:9592125; TAS; IEA; ISS; 1 more
- EDEM2 (ER degradation enhancing alpha-mannosidase like protein 2): enables, IMP PMID:25092655; TAS
- MAN1B1 (mannosidase alpha class 1B member 1): enables, TAS PMID:10409699; IDA PMID:10521544; TAS PMID:10521544; IDA PMID:12090241; 6 more
- MAN1A1 (mannosidase alpha class 1A member 1): enables, IMP PMID:27108681; TAS PMID:8223597; TAS; IEA; 2 more
- MAN1C1 (mannosidase alpha class 1C member 1): enables, TAS PMID:10915796; TAS; IEA; ISS; 1 more
- EDEM1 (ER degradation enhancing alpha-mannosidase like protein 1): enables, IMP (has input N(4)-{alpha-D-Man-(1->2)-alpha-D-Man-(1->3)-[alpha-D-Man-(1->2)-alpha-D-Man-(1->3)-[alpha-D-Man-(1->2)-alpha-D-Man-(1->6)]-alpha-D-Man-(1->6)]-beta-D-Man-(1->4)-beta-D-GlcNAc-(1->4)-beta-D-GlcNAc}-Asn residue) PMID:25092655; TAS

Shown not to apply (2):
- EDEM2 : enables, IDA PMID:15537790
- EDEM1 : enables, IDA PMID:12610306
